microRNA set: ITIH1
Species: Homo sapiens
Database: miEAA, miRTarBase mature

microRNAs (1):
hsa-miR-335-5p
